microRNA set: TAF9B
Species: Homo sapiens
Database: miEAA, miRTarBase mature

microRNAs (8):
- hsa-let-7a-5p
- hsa-let-7b-5p
- hsa-miR-17-5p
- hsa-miR-192-5p
- hsa-miR-193b-3p
- hsa-miR-199b-5p
- hsa-miR-215-5p
- hsa-miR-26b-5p
